# regimen

Organism: Homo sapiens
Source: Harmonizome dataset GeneRIF Biological Term Annotations
Set type: biological term
Association: gene-biological term associations from literature-supported statements describing functions of genes
Measurement: association by literature curation

Genes (60):
- BRCA1 (BRCA1 DNA repair associated)
- HSP90AA1 (heat shock protein 90 alpha family class A member 1)
- RHD (Rh blood group D antigen)
- TP53 (tumor protein p53)
- APP (amyloid beta precursor protein)
- BRAF (B-Raf proto-oncogene, serine/threonine kinase)
- HSPA4 (heat shock protein family A (Hsp70) member 4)
- RRM1 (ribonucleotide reductase catalytic subunit M1)
- F10 (coagulation factor X)
- RUNX3 (RUNX family transcription factor 3)
- MIR196A2 (microRNA 196a-2)
- YWHAZ (tyrosine 3-monooxygenase/tryptophan 5-monooxygenase activation protein zeta)
- XRCC1 (X-ray repair cross complementing 1)
- BIRC5 (baculoviral IAP repeat containing 5)
- ABCB1 (ATP binding cassette subfamily B member 1)
- COL4A3 (collagen type IV alpha 3 chain)
- ATP7B (ATPase copper transporting beta)
- UGT1A1 (UDP glucuronosyltransferase family 1 member A1)
- IL2 (interleukin 2)
- TGFB1 (transforming growth factor beta 1)
- IGF1 (insulin like growth factor 1)
- IL7 (interleukin 7)
- CYP2B6 (cytochrome P450 family 2 subfamily B member 6)
- PLAUR (plasminogen activator, urokinase receptor)
- FGFR3 (fibroblast growth factor receptor 3)
- TYMS (thymidylate synthetase)
- GSTA2 (glutathione S-transferase alpha 2)
- CCN2 (cellular communication network factor 2)
- PTEN (phosphatase and tensin homolog)
- ERCC1 (ERCC excision repair 1, endonuclease non-catalytic subunit)
- IL2RA (interleukin 2 receptor subunit alpha)
- EGFR (epidermal growth factor receptor)
- CCND1 (cyclin D1)
- MIR146B (microRNA 146b)
- PTGS2 (prostaglandin-endoperoxide synthase 2)
- NPM1 (nucleophosmin 1)
- MTHFR (methylenetetrahydrofolate reductase)
- HRAS (HRas proto-oncogene, GTPase)
- RASSF1 (Ras association domain family member 1)
- MIR21 (microRNA 21)
- GSTP1 (glutathione S-transferase pi 1)
- NEWENTRY
- TPMT (thiopurine S-methyltransferase)
- CYP2E1 (cytochrome P450 family 2 subfamily E member 1)
- DUSP1 (dual specificity phosphatase 1)
- CD40LG (CD40 ligand)
- MIR650 (microRNA 650)
- ATP2A1 (ATPase sarcoplasmic/endoplasmic reticulum Ca2+ transporting 1)
- KRAS (KRas proto-oncogene, GTPase)
- ATP2A2 (ATPase sarcoplasmic/endoplasmic reticulum Ca2+ transporting 2)
- CSF3 (colony stimulating factor 3)
- TOP2A (DNA topoisomerase II alpha)
- PIK3CA (phosphatidylinositol-4,5-bisphosphate 3-kinase catalytic subunit alpha)
- TNFRSF1B (TNF receptor superfamily member 1B)
- TNFSF10 (TNF superfamily member 10)
- NCOA3 (nuclear receptor coactivator 3)
- CD4 (CD4 molecule)
- MIR320D1 (microRNA 320d-1)
- IL7R (interleukin 7 receptor)
- MTOR (mechanistic target of rapamycin kinase)
